GO term: polyamine transmembrane transport
Species: Saccharomyces cerevisiae S288C
Database: Gene Ontology annotations
Description: The process in which a polyamine macromolecule is transported across a membrane.
Identifier: GO:1902047
Parent terms: is a polyamine transport; is a transmembrane transport
Child terms with annotated genes: spermine transmembrane transport (4); spermidine transmembrane transport (4)
Aspect: biological process
Evidence codes: IEA electronic annotation; IMP mutant phenotype

Genes annotated directly (2):
- HOL1 (Hol1p): involved in, IMP PMID:34375581
- TPO1 (polyamine transporter TPO1): involved in, IMP (part of cellular response to oxidative stress) PMID:24136413

Genes annotated directly: involved in, IEA (4):
YPK9, GAP1, QDR3, TPO5

Further genes annotated to more specific terms (5):
TPO2, SAM3, DUR3, TPO3, TPO4
